decreased pancreatic primary cilium length
Mus musculus, Mouse Genome Informatics, Mammalian Phenotype annotations of single-gene genotypes

reduced length of the nonmotile primary cilia that are found in the normal duct, islet, and centroacinar cells of the pancreas and function in sensing and signal transduction

Identifier: MP:0014093
Synonyms: shortened pancreatic primary cilia; shortened pancreatic primary cilium
Parent terms: is a abnormal pancreatic primary cilium morphology

Genes whose perturbation gives this phenotype (1):
- Ift88 (intraflagellar transport 88): Ift88<Tg737Rpw>/Ift88<Tg737Rpw> PMID:15226261; Ift88<Tg737Rpw>/Ift88<Tg737Rpw> PMID:15580285
